Organism: Drosophila melanogaster
Source: Alliance of Genome Resources disease annotations
Evidence codes: IEA electronic annotation

Associated genes (1):
- SLO2 (slowpoke 2): implicated via orthology, IEA based on KCNT2 (Hsa)

Disease: developmental and epileptic encephalopathy 57
A developmental and epileptic encephalopathy characterized by onset in the first days or months of life of refractory multifocal seizures, global developmental delay with hypotonia, variably impaired intellectual development, and poor or absent language that has material basis in heterozygous mutation in the KCNT2 gene on chromosome 1q31.
Identifier: DOID:0080284
Synonyms: DEE57; early infantile epileptic encephalopathy 57; EIEE57; KCNT2-RELATED DISORDER
Parent terms: is a early infantile epileptic encephalopathy; is a autosomal dominant disease; is a developmental and epileptic encephalopathy
